Organism: Mus musculus
Source: Mouse Genome Informatics, Mammalian Phenotype annotations of single-gene genotypes
Further genes annotated only to more specific terms: 842

Genes whose perturbation gives this phenotype (6):
- Tcim (transcriptional and immune response regulator): Tcim<tm1Icle>/Tcim<tm1Icle> PMID:24937306
- Mfap2 (microfibrillar-associated protein 2): Mfap2<tm1a(KOMP)Wtsi>/Mfap2<tm1a(KOMP)Wtsi> PMID:27445989
- Dhfr (dihydrofolate reductase): Dhfr<orana>/Dhfr<+> PMID:26830229
- Etv6 (ets variant 6): Etv6<em3Knic>/Etv6<+> PMID:37522715
- Wipf1 (WAS/WASL interacting protein family, member 1): Wipf1<tm1Geha>/Wipf1<tm1Geha> PMID:17086554
- tsl: tsl/tsl

Phenotype: abnormal hemopoiesis
any anomaly in the process whose specific outcome is the progression of the myeloid and lymphoid derived organ/tissue systems of the blood and other parts of the body over time, from formation to the mature structure; the site of hemopoiesis is variable during development, but occurs primarily in bone marrow in mammals
Identifier: MP:0013693
Synonyms: abnormal blood cell biosynthesis; abnormal blood cell formation; abnormal haematopoiesis; abnormal haemopoiesis; abnormal hematopoiesis; hematopoiesis abnormalities
Parent terms: is a abnormal blood cell morphology/development; is a abnormal blood cell morphology
Child terms with annotated genes: abnormal definitive hematopoiesis (816); abnormal embryonic hematopoiesis (58)
